Organism: Homo sapiens
Source: Enrichr
Each entry lists subunits of a protein complex or assembly.

EXO1-MLH1-PMS2 complex (human): MLH1, EXO1, PMS2
Ecsit complex (ECSIT, MT-CO2, GAPDH, TRAF6, NDUFAF1) (human): ECSIT, TRAF6, MT-CO2, NDUFAF1, GAPDHP61
Ecsit complex (ECSIT, MT-CO2, NDUFA1, MT-ND1, TRAF6, NDUFAF1) (human): ECSIT, TRAF6, NDUFA1, MT-CO2, NDUFAF1, MT-ND1
Ecsit complex (ECSIT, NDUFS3, NDUFAF1) (human): ECSIT, NDUFS3, NDUFAF1
Ecsit complex (ECSIT, NDUFS3, TOM20) (human): ECSIT, NDUFS3, LOC100131463
Ectodermin-SMAD4 complex (human): SMAD4, TRIM33
Elongator holo complex (human): ELP1, ELP2, ELP3, ELP4
Emerin architectural complex (human): LMNA, ACTB, LMNB1, NMI, EMD, SPTAN1
Emerin complex 1 (human): CNN3, MYO1E, ACTB, SIKE1, MYH9, EMD, LMO7, SPTAN1
Emerin-actin-NMI complex (human): ACTB, NMI, EMD
Emerin-actin-NMI-(alphaII)spectrin complex (human): ACTB, NMI, EMD, SPTAN1
Eps15-stonin2 complex (human): STON2, EPS15
Er-alpha-p53-hdm2 complex (human): ESR1, TP53, MDM2
Exon junction complex (F4A3-MLN51-UPF3B-MAGOH-Y14-PYM) (human): MAGOH, EIF4A3, RBM8A, CASC3, UPF3B, PYM1
Exon junction complex (human): MAGOH, EIF4A3, DDX39B, RBM8A, RNPS1, UPF3B, ALYREF, SRRM1
Exon junction complex (mRNA splicing-dependent) (human): PRPF8, SRRM1
FA complex (Fanconi anemia complex), cytoplasmic (human): FANCA, FANCC, FANCF, FANCG
FACT complex (human): SUPT16H, SSRP1
FACT complex, UV-activated (human): SUPT16H, CSNK2A2, CSNK2B, SSRP1, CSNK2A3
FACT-NEK9 complex (human): NEK9, SUPT16H, SSRP1
FARP2-NRP1-PlexinA1 complex (human): NRP1, FARP2, PLXNA1
FARP2-NRP1-PlexinA2 complex (human): NRP1, FARP2, PLXNA2
FARP2-NRP1-PlexinA3 complex (human): NRP1, FARP2, PLXNA3
FARP2-NRP1-PlexinA4 complex (human): NRP1, FARP2, PLXNA4
FAS-FADD-CASP10 complex (human): CASP10, FAS, FADD
FAS-FADD-CASP8-CASP10 complex (human): CASP8, CASP10, FAS, FADD
FCP1-associated protein complex (human): POLR2B, CTDP1, PRMT5, STK38, GTF2F1, ERH, WDR77
FE65-TSHZ3-HDAC1 complex (human): HDAC1, TSHZ3, APBB1
FEN1-9-1-1 complex (human): FEN1, HUS1, RAD1, RAD9A
FGFR2-c-Cbl-Lyn-Fyn complex (human): LYN, FYN, CBL, FGFR2
FHL2 homodimer complex (human): FHL2
FHL2-ACT complex (human): FHL2, FHL5
FHL2-CREB complex (human): CREB1, FHL2
FHL2-FHL3 complex (human): FHL2, FHL3
FHL2-p53-HIPK2 complex (human): FHL2, HIPK2, TP53
FHL3 homodimer complex (human): FHL3
FHL3-CREB complex (human): CREB1, FHL3
FHL4/STX11-ACT complex (human): FHL5, STX11
FIB-associated protein complex (human): PRMT5, C1QBP, TUBB1, PRMT1, TUBA1A, FBL
FIF-FGR2 complex (human): API5, FGF2

Collection: CORUM
